Organism: Rattus norvegicus
Source: Gene Ontology annotations
Aspect: biological process
Evidence codes: IEA electronic annotation; ISO sequence orthology

Genes annotated directly (1):
- Plek (pleckstrin): involved in, IEA; ISO

GO term: regulation of cell diameter
Any process that modulates the diameter of a cell, the length of a line segment that crosses through the center of a circular section through a cell.
Identifier: GO:0060305
Parent terms: is a regulation of cell size
